# abnormal trachea morphology

Organism: Mus musculus (genes given as human orthologs)
Source: Harmonizome dataset MPO Gene-Phenotype Associations
Set type: phenotype
Association: gene-phenotype associations from phenotyping studies of knockout mice
Measurement: association by various assays depending on phenotype

any structural anomaly of the tube descending from the larynx and branching into the right and left main bronchi (Mammalian Phenotype Ontology, MP_0002282)

Genes (53):
- FBN1 (fibrillin 1)
- TBC1D32 (TBC1 domain family member 32)
- TRAF4 (TNF receptor associated factor 4)
- TRPS1 (transcriptional repressor GATA binding 1)
- WDR35 (WD repeat domain 35)
- PLAUR (plasminogen activator, urokinase receptor)
- ANO1 (anoctamin 1)
- ARSB (arylsulfatase B)
- SHH (sonic hedgehog signaling molecule)
- SOX4 (SRY-box transcription factor 4)
- FOXP4 (forkhead box P4)
- TP63 (tumor protein p63)
- FSTL1 (follistatin like 1)
- ATMIN (ATM interactor)
- DNAAF2 (dynein axonemal assembly factor 2)
- GRB10 (growth factor receptor bound protein 10)
- SOX2 (SRY-box transcription factor 2)
- EFNB2 (ephrin B2)
- CACNA1H (calcium voltage-gated channel subunit alpha1 H)
- FOXC1 (forkhead box C1)
- KIF19 (kinesin family member 19)
- NKX2-1 (NK2 homeobox 1)
- SOX9 (SRY-box transcription factor 9)
- PCSK5 (proprotein convertase subtilisin/kexin type 5)
- CFTR (CF transmembrane conductance regulator)
- KRT14 (keratin 14)
- CHRD (chordin)
- KL (klotho)
- TTLL1 (TTL family tubulin polyglutamylase complex subunit L1)
- TEKT2 (tektin 2)
- NOG (noggin)
- HOXA5 (homeobox A5)
- HOXA3 (homeobox A3)
- COL11A1 (collagen type XI alpha 1 chain)
- NCF1 (neutrophil cytosolic factor 1)
- PLG (plasminogen)
- WDPCP (WD repeat containing planar cell polarity effector)
- MGP (matrix Gla protein)
- FGFR2 (fibroblast growth factor receptor 2)
- IFT172 (intraflagellar transport 172)
- GLI2 (GLI family zinc finger 2)
- ACAN (aggrecan)
- BMPER (BMP binding endothelial regulator)
- FUZ (fuzzy planar cell polarity protein)
- RSPO2 (R-spondin 2)
- IFT27 (intraflagellar transport 27)
- RARG (retinoic acid receptor gamma)
- PLAU (plasminogen activator, urokinase)
- ALDH1A2 (aldehyde dehydrogenase 1 family member A2)
- DYNC2H1 (dynein cytoplasmic 2 heavy chain 1)
- VDAC3 (voltage dependent anion channel 3)
- WNT5A (Wnt family member 5A)
- RARA (retinoic acid receptor alpha)

Link: http://www.informatics.jax.org/searches/Phat.cgi?id=MP:0002282
